Organism: Schizosaccharomyces pombe
Source: Gene Ontology annotations
Aspect: cellular component
Evidence codes: IBA biological aspect of ancestor; IEA electronic annotation; ISO sequence orthology; NAS non-traceable author statement

Genes annotated directly (10):
- bet3 (TRAPP complex subunit Bet3): part of, ISO
- bet5 (TRAPP complex subunit Bet5): part of, ISO; IBA
- tca17 (TRAPP complex subunit 2-like protein): part of, NAS; IBA
- trs120 (TRAPP complex subunit Trs120): part of, ISO; IBA
- trs130 (TRAPP complex subunit Trs130): part of, IEA; IBA
- trs20 (TRAPP complex subunit Trs20): part of, ISO; IBA
- trs23 (TRAPP complex subunit Trs23): part of, ISO
- trs31 (TRAPP complex subunit Trs31): part of, IBA
- trs33 (TRAPP complex subunit Trs33): part of, ISO
- trs65 (TRAPP complex subunit Trs65): part of, IEA; IBA

GO term: TRAPPII protein complex
A complex that mediates intra-Golgi traffic, Golgi exit, endosome-to-Golgi traffic, and the trafficking of autophagy proteins from Golgi to the phagophore assembly site. Binds to a component of the COPI coat. In yeast it includes the following subunits: Bet3 (as homodimer), Bet5, Tca17, Trs20, Trs23, Trs31, Trs33, Trs65, Trs120, Trs130. The whole complex is thought to dimerize with itself.
Identifier: GO:1990071
Parent terms: is a TRAPP complex; part of endosome; part of Golgi apparatus
